Organism: Homo sapiens
Source: GenCC gene-disease validity submissions

Genes (1):
- RPS6KA3 (ribosomal protein S6 kinase A3): strong (x-linked, Labcorp Genetics (formerly Invitae)) PMID:10319851 PMID:17100996

Disease: intellectual developmental disorder, X-linked 19
Identifier: MONDO:0010447
